Organism: Homo sapiens
Source: Enrichr library Rummagene signatures
Set type: gene sets mined from supplementary tables of open-access papers
Resource: https://rummagene.com/

Labelled down (234):
GSTT1, SAMD12, MTCL2, TNS3, KLF9, TMEM40, ANKRD33B, IGIP, OAS3, VCAM1, S100A1, TNFSF10, SLC7A4, CNGB1, ALCAM, QSOX1, SOX6, HMOX1, PRKCE, ARID1B, TNS2, FBP1, ZBTB20, SULT1A3, FCGRT,
SQOR, SULT1A4, SLC22A3, ALDH1A1, PHACTR1, AFF3, CASP1, MLEC, HDGFL3, DEF8, CUX1, CLEC1A, FOXRED2, ANXA2, LY6E, FUT7, CORO2A, SDSL, CPT1A, CD72, PURA, RGS1, CPNE8, SULT1A1, AIG1,
COQ8A, GCLM, ART4, ITGAV, TSC22D3, RTL8B, MUC13, CHAD, BAG3, PSMB9, MDGA1, AKAP13, ATP2B4, TMEM176A, TSHZ1, MYL12B, ARAP2, GDA, NUPR1, RBBP6, CAVIN1, CTSD, HSPA4L, RPL14, GBP2,
S100A6, SLC24A5, TRIM56, MAP3K5, NFIX, IL18BP, ANXA1, INSL6, NFATC2, RTL8A, CRIP2, RAB37, BDH2, PKP3, CREBL2, TFR2, GBP7, SCAPER, EEF2K, PXYLP1, NFIC, LEPROTL1, FAM219B, UPP1, EGR1,
MYL10, RNF180, CCL19, HCST, ISG20, LHCGR, OTOS, HEMGN, NINJ1, B2M, RRBP1, GBP3, TAP1, PLXDC2, FBXO9, SDC4, SULT1A2, ITPR2, PTN, DNAJC6, CD300A, ERP27, PITPNM1, TNIP3, TBC1D2B,
VAMP8, GPX7, ANKRD12, GBP1, ABHD15, RUNX2, GALNT6, ITGB3, B3GNT5, NCEH1, MAPK12, NCOA1, RTL8C, CD163, DIAPH1, NFIA, BCL2, VNN1, BGN, DOK1, NAPSA, ST3GAL1, GBP4, DKKL1, SDC2,
IFI27L1, MTFR1L, ESR1, LAT, SLC66A3, IFI27L2, JADE2, CYSLTR2, PCGF5, STXBP5, KRT18, LAIR2, ANXA2P2, ITSN1, BLVRB, ENPP5, TXNIP, ZBP1, CD74, PF4, LAIR1, NDRG1, CD96, P2RY14, NKG7,
COBLL1, PF4V1, RASGEF1B, DDIT3, IFI27, EPHX1, ST7, CCL5, GPR65, SMIM5, MYOF, PLSCR4, SORD, USE1, NWD1, FXYD5, GNGT2, LPIN1, CLNK, KHK, CSGALNACT1, CD302, EPB41L4B, CISH, CADPS2,
SP100, TLE6, RPL21, BHLHE40, SUSD3, IL18, CDKN2C, ARHGEF12, PSMB8, PADI4, DTNBP1, IFI44, GLIPR1, OSBPL1A, DGKG, SPNS3, DIPK1B, TMEM176B, CRIP1, AXL, PAQR7, RABGAP1L, LTBP3, CPNE2, ANXA5,
SPN, MYL12A, IRF1, CTSS, CXCR4, TNS1, SMARCA2, RUNX3, CCDC149

Set: PMC9795334-mmc3.xlsx-Sheet1-HSC E15 VS ADULT DOWN
Study: PMC9795334
